Transcription factor: CSRNP3 (cysteine and serine rich nuclear protein 3)
Species: Homo sapiens
Database: ChEA3 tissue library, fibroblast
Content: genes co-expressed with the factor in samples of this tissue

Co-expressed genes (300):
KIF5C, GPRIN3, SNAP25, KIDINS220, TTBK1, IGF1, GRM5, BCL2L1, MYT1L, NCAM2, PCSK1N, SNAP91, HLF, DCLK1, SYT1, FAT3, DUSP26, GRIA2, XPR1, DUSP8, CEP85L, CNTN1, PEG10, RIMBP2, CYFIP2,
TRIM9, PPM1L, MATR3, RRAGD, CRY2, CLASP2, NRSN1, SCRT1, APC, TMOD2, RARB, ABCD2, MTCL3, SCAMP5, STMN4, ADGRB3, FBXL21P, NSG2, SLC4A10, NBEA, FOXK1, RUFY3, R3HDM2P1, KIF1A, CAMK4,
KRTAP5-2, NCOA1, DOCK3, PIK3R1, NAP1L2, MAP3K10, HS6ST3, BRINP2, THSD7A, DTX3, COL25A1, PCDHAC1, DLX1, EFNA3, NRXN2, AC012078.2, HERC1, BIRC6, BRSK1, SBF2, PODXL2, DLX2, LMTK3, SLC8A3, DICER1,
SYP, LRP1B, SLC23A2, UBC, CPNE4, SEPTIN3, LMTK2, CLCN4, CPE, ADGRB2, DLG2, ASTN1, APBB1, RAPGEF4, PPFIA2, LIN7A, BLTP1, SUSD4, SPTBN1, SYNE1, TET2, PSD, DNM3, CDK5R2, OLFM3,
UBR5, ATRNL1, RAB3A, NCAM1, ATP8A1, FAM171A2, ZNF609, GTPBP1, BRINP3, KBTBD11, PCLO, ITM2A, CCNL2P1, BRINP1, ATP6V0E2, KRTAP5-1, SRGAP3, ZC3H6, RALGAPA1, PPARGC1A, CA11, ENHO, ROBO1, PHF3, SF3B1,
RORA, MGA, RABEP1, CPLX1, SCN2A, KDM5B, ADGRL1, PPP2R2B, FBXO21, ZNF91, PITPNM1, EGF, HSPA4L, SECISBP2L, ITPR1, RANBP2, FBXW7, DUX4L8, RRM2B, RMND5A, FOXO6, ZDHHC11B, REV3L, SPG11, CCSER1,
ANK2, RLF, IRF2BP1, KIF1B, CNTN5, DDX24, TRIL, SLC22A17, MYH15, TXLNB, MAP2, GPC5, POU2AF3, SLAIN1, SPAG6, AEN, CDS2, DOK6, GOLGA2P7, SCAF8, ZBTB37, OR7K1P, ZNF776, FAM13C, RELL2,
SBF1, SIAH3, KCNJ9, LRRC4B, KIAA0513, ZNF385D, ZDBF2, BMF, ASCL5, BRSK2, PPP2R1A, SFPQ, HOMER1, GUCY1A2, ZFR, PLCXD2, CLTC, MGAT4C, GDF11, CHST11, NRXN1, SLC7A14, RLIM, INSYN1, PRSS12,
SESN3, ATP6V0A1, NEXMIF, CDS1, DUX4L4, TCEAL2, AVL9, KCNJ4, LRBA, NELL2, RP11-3L10.2, VAV3, DST, GASK1B, ARHGAP20, KALRN, HNRNPC, ATP6V1G2, MIA3, VPS13D, CHD8, ATP5F1B, ZNF274, RGPD5, ADAM22,
WDFY3, ASH1L, TMEM100, VPS41, CAND1, AMBN, KMT2C, ADCY1, SNN, TCF20, KMT2A, HECTD4, EXOC4, LNX1, ATP2B3, SMIM10L2B, ASPNAT, HR, RALYL, HOXA9, KLHL11, CTNNB1, SCD5, MYCBP2, FAM131B,
PTH, TSHZ2, PNOC, OR11M1P, TMEM229B, TULP4, NR1D1, PPFIA3, CDR1, BX004987.1, HAND2, SLC38A1, ATF4, SPTAN1, NGRN, PKIA, CELF1, ANKRD17, PGM2L1, HIVEP2, VSTM2L, HPCAL4, CERS6, NBL1, LNPEP,
DHRS3, IGFBP2, SCG2, LSAMP, FEM1B, CACNA1I, ROCK1P1, TUB, HECTD1, RC3H2, AKAP9, YTHDC1, WAC, SYT11, DYNC1I1, KDM5C, ZFAT, RIMS1, CPEB4, PTPN4, ATP5F1A, STXBP6, ENPP5, FAT4, AKAP8L
